Organism: Macaca mulatta
Source: Gene Ontology annotations
Aspect: biological process
Evidence codes: IBA biological aspect of ancestor; IEA electronic annotation

Genes annotated directly (1):
- TRAT1 (T cell receptor associated transmembrane adaptor 1): involved in, IBA

Genes annotated directly: involved in, IEA (4):
- OPTN (optineurin)
- PCSK9 (proprotein convertase subtilisin/kexin type 9)
- LDLR (low density lipoprotein receptor)
- AP1AR (adaptor related protein complex 1 associated regulatory protein)

GO term: negative regulation of receptor recycling
Any process that stops, prevents, or reduces the rate of receptor recycling.
Identifier: GO:0001920
Synonyms: down regulation of receptor recycling; down-regulation of receptor recycling; downregulation of receptor recycling
Parent terms: is a regulation of receptor recycling; is a negative regulation of macromolecule metabolic process; is a negative regulation of signaling
Regulates: negatively regulates receptor recycling
